Organism: Homo sapiens
Source: Harmonizome dataset InterPro Predicted Protein Domain Annotations
Set type: protein domain
Association: protein-protein domain associations by sequence similarity to domain signatures
Measurement: association by computational motif search

Genes (17):
- EOMES (eomesodermin)
- MGA (MAX dimerization protein MGA)
- TBR1 (T-box brain transcription factor 1)
- TBX1 (T-box transcription factor 1)
- TBX10 (T-box transcription factor 10)
- TBX15 (T-box transcription factor 15)
- TBX18 (T-box transcription factor 18)
- TBX19 (T-box transcription factor 19)
- TBX2 (T-box transcription factor 2)
- TBX20 (T-box transcription factor 20)
- TBX21 (T-box transcription factor 21)
- TBX22 (T-box transcription factor 22)
- TBX3 (T-box transcription factor 3)
- TBX4 (T-box transcription factor 4)
- TBX5 (T-box transcription factor 5)
- TBX6 (T-box transcription factor 6)
- TBXT (T-box transcription factor T)

Set: Transcription factor, T-box, conserved site
Link: https://www.ebi.ac.uk/interpro/entry/IPR018186
